Kinase: JAK3 (Janus kinase 3)
Organism: Homo sapiens
Source: KEA3, PhosphoSitePlus 2021 library
Content: substrates from PhosphoSitePlus

Substrates (11):
PLD2 CTNNB1 SIGLEC10 EZH2 STAT5A STAT1 JAK1 ELAVL1 JAK3 SHC1 NFATC1
